# Statin Pathway

Organism: Homo sapiens
Source: miEAA, miRPathDB WikiPathways mature

microRNAs (2):
- hsa-miR-199a-5p
- hsa-miR-26b-3p
